spastic quadriplegic cerebral palsy
Danio rerio, Alliance of Genome Resources disease annotations

A spastic cerebral palsy that is characterized by non-progressive, variable spastic quadriparesis in multiple members of a family, in the absence of additional factors complicating pregnancy or birth, affecting all four limbs, and with difficulty with walking and talking.

Identifier: DOID:10970
Synonyms: inherited congenital spastic quadriplegia; inherited congenital spastic tetraplegia; quadriplegic infantile cerebral palsy; spastic quadriplegia; tetraplegic infantile cerebral palsy
Parent terms: is a spastic cerebral palsy
Child terms with annotated genes: Halperin-Birk syndrome (2); spastic quadriplegic cerebral palsy 2 (2); spastic quadriplegic cerebral palsy 3 (3); hereditary spastic paraplegia 47 (1); hereditary spastic paraplegia 50 (1); hereditary spastic paraplegia 51 (1); hereditary spastic paraplegia 52 (1)
Evidence codes: IEA electronic annotation

Associated genes (2):
- hpdl (4-hydroxyphenylpyruvate dioxygenase like): implicated via orthology, IEA based on HPDL (Hsa)
- wdr45b (WD repeat domain 45B): implicated via orthology, IEA based on WDR45B (Hsa)

Further genes annotated to more specific terms (11):
add3b, sec31b, ap4m1, add3a, add1, kank1b, ap4e1, ap4b1, ap4s1, kank1a, sec31a
